CSNK1A1 (casein kinase 1 alpha 1)
Homo sapiens, KEA3, PhosD.All library

Content: substrates predicted by PhosD

Predicted substrates (664):
ABL1, ABL2, ABR, ACTN1, ACTN2, ACTN4, ADAM22, ADAM23, ADAM9, ADAP1, AFDN, AHNAK, AKAP13, AKT1, ALCAM, ANK1, ANK2, ANK3, ANKRD18A, ANKRD2, ANKZF1, AP3B1, AP3B2, AP3D1, APC,
APC2, APPL1, ARF1, ARF6, ARHGAP10, ARHGAP21, ARHGAP23, ARHGAP32, ARHGDIA, ARHGDIG, ARHGEF1, ARHGEF11, ARHGEF12, ARHGEF16, ARHGEF17, ARHGEF2, ARHGEF28, ARHGEF3, ARID1A, ARIH1, ARIH2, ARL3, ARMC8, ARR3, ARRB1,
ARRB2, ASAP1, ASAP2, ATF1, ATF2, ATF3, ATF6, ATF7IP, ATM, ATR, BACH1, BAIAP2, BAIAP2L1, BANK1, BARD1, BCAR1, BCL10, BCL3, BCR, BMI1, BMP1, BMX, BOC, BRCA1, BTK,
CACNA1S, CAD, CALML3, CALML5, CALR, CALU, CAND1, CANX, CAPN1, CAPN3, CARD11, CASK, CASP1, CASP10, CASP8, CBL, CBLB, CBLL1, CCAR1, CD2AP, CDC25A, CDC25B, CDC42, CDH1, CDH10,
CDH11, CDH15, CDH16, CDH17, CDH18, CDH2, CDH24, CDH3, CDH5, CDH6, CDH7, CDH8, CDH9, CDKN2A, CDKN2C, CDON, CEBPA, CEBPB, CEBPZ, CELF1, CFLAR, CHD3, CHD4, CIRBP, CIT,
CLIP3, CLTC, COP1, COPS2, COPS3, COPS4, CPS1, CRB2, CREB1, CREB3L1, CREB3L4, CREBZF, CREM, CRK, CSE1L, CSF2RB, CTNNB1, CTNND1, CTNND2, CTPS1, CTPS2, CTTN, CTTNBP2, CUBN, CUL1,
CUL2, CUL3, CUL4A, CUL4B, CUL5, CUL7, CUL9, DAAM1, DAB2, DAB2IP, DAPK1, DAXX, DCAF1, DEDD, DIAPH1, DLG1, DLG4, DLG5, DNM1, DNM2, DRG1, DSC3, DUSP8, DVL1, DVL2,
DVL3, E2F1, ECT2, EDAR, EEF2, EFEMP2, EHMT1, EHMT2, EIF2B5, EIF3A, EIF3C, EIF3G, EIF4B, EIF4G1, EIF5B, ELAVL1, ENAH, EPB41L1, EPB41L2, EPB41L3, EPHA2, EPHA3, EPS15, ERF, ERG,
ETS1, ETS2, EWSR1, EZR, F10, F3, FADD, FANCL, FAS, FAU, FBLN1, FBN1, FCGR2A, FERMT2, FGD1, FGFR1, FGR, FHOD1, FLNA, FLT1, FN1, FOS, FOXG1, FOXH1, FOXO1,
FOXO3, FOXO4, FUS, FYB1, FYN, G3BP1, G3BP2, GABPA, GABPB1, GCN1, GNA12, GNA13, GPD2, GPS1, GRB2, GRK2, GTF2F2, GTF2H1, GTPBP4, H1-0, H1-2, H1-3, H1-6, HLA-C, HMGB1,
HNRNPA1, HNRNPA2B1, HNRNPA3, HNRNPC, HNRNPCL1, HNRNPD, HNRNPDL, HNRNPF, HNRNPH1, HNRNPH2, HNRNPH3, HNRNPL, HNRNPM, HNRNPR, HOMER1, HPCA, HRAS, HRNR, HTRA2, HTT, HUWE1, IFI16, IFRD1, IGF1R, IGF2BP1,
IGF2BP3, IL3RA, IPO7, IRAK1, IRF3, IRF7, IRS1, IRS2, IRS4, ISG15, ITGB4, JUN, JUP, KANK1, KAT6A, KCNA2, KCND2, KCNIP3, KDM1A, KDR, KLK3, KMT2C, KMT2D, KPNA1, KPNA2,
KPNA3, KPNA4, KPNB1, KRAS, LAMA1, LAMA3, LAMA4, LAMA5, LARP1, LCK, LGALS1, LGALS3, LGALS9, LIMK1, LMO7, LRP1, LRP2, LRP6, LRRK2, LRSAM1, LYN, MAFK, MAGI1, MAGI2, MALT1,
MAP3K1, MATR3, MCM3AP, MDM4, MEP1A, MET, MEX3B, MKRN1, MKRN3, MMP2, MMP9, MNAT1, MPDZ, MPRIP, MSL2, MST1R, MTHFSD, MTOR, MUL1, MYBBP1A, MYCBP2, MYD88, MYL12A, MYL12B, MYL3,
MYL9, MYLK, MYO7A, NAPSA, NEDD8, NEDD9, NF2, NFATC1, NFATC2, NFATC3, NFATC4, NFKB1, NFKB2, NFKBIA, NFKBIB, NGEF, NHERF1, NOC2L, NOL3, NONO, NOTCH1, NOTCH4, NPLOC4, NSD2, NUCLEOLIN,
NUMB, NUP153, NXF1, OBSL1, PABPC1, PABPC1L, PABPC3, PABPC4, PABPN1, PAPPA, PARD3, PARD6A, PARD6B, PCDHA4, PDCD6, PDE6D, PDGFRB, PDLIM7, PDPK1, PEA15, PECAM1, PHLDB2, PHLPP1, PICK1, PIDD1,
PIK3C2B, PIK3C3, PIK3CB, PIK3R1, PKP2, PKP4, PLAT, PLAU, PLCG1, PLEKHA7, PLG, PML, PPARGC1A, PPP1R13L, PPP2R1A, PPP2R5A, PPP2R5C, PPP3R1, PRAM1, PRKCSH, PRKD1, PRKD2, PRKDC, PRKG1, PRKN,
PSMD1, PSMD10, PSMD11, PSMD12, PSMD2, PSMD3, PSMD5, PSMD6, PSMD9, PTBP1, PTBP2, PTGS2, PTK7, PTPN13, PTPN14, PTPN3, PTPRB, PTPRF, PTPRG, PTPRJ, PTPRK, PTPRM, PTPRO, PTPRU, PTPRZ1,
PUF60, RAB1A, RAB4A, RAB8B, RAC1, RAD23A, RAD23B, RAI14, RALGDS, RALGPS2, RALY, RALYL, RANBP2, RAP1A, RAP1B, RAP2A, RAP2B, RAPGEF2, RASAL2, RASAL3, RASGRF1, RASGRP3, RASSF2, RAVER1, RBBP6,
RBCK1, RBM25, RBM39, RBM41, RBM8A, RBMX, RBX1, RCHY1, RCN2, REL, RELA, REM1, REPS2, RFFL, RFWD3, RFX3, RGS3, RGS7, RHOA, RHOT1, RHOT2, RHPN2, RICTOR, RIN1, RING1,
RIPK1, RIPOR2, RND3, RNF11, RNF111, RNF128, RNF14, RNF2, RNF20, RNF34, RNF39, RNF41, RNPS1, ROCK1, RPA2, RPL23A, RPS24, RPS27A, RPTOR, RRAD, RUNX2, RUNX3, RYBP, S100A1, S100A10,
S100A2, S100A4, S100A6, S100A8, S100B, SAFB, SAFB2, SAMSN1, SCYL1, SF3B1, SFN, SFPQ, SH2D3C, SH3BP2, SH3BP4, SH3GL1, SH3KBP1, SH3PXD2A, SHANK2, SIPA1L3, SLC18A2, SLC25A13, SLC25A24, SLC2A12, SLC4A1,
SMARCC1, SMARCD1, SMARCD2, SNCAIP, SNRPA, SORBS2, SPARC, SPEG, SPI1, SPTA1, SPTAN1, SPTBN1, SRC, SREK1, SRGAP1, SRGAP2, SRSF1, SRSF10, SRSF2, SRSF3, SRSF4, SRSF6, SRSF8, SRSF9, SSB,
STAT1, STAT6, SUMO1, SUMO2, SUMO3, SYNCRIP, SYNPO2, SYVN1, TAB2, TAF15, TARDBP, TAX1BP3, TBC1D4, TBP, TEC, TFDP1, TGM2, TGM3, THBS1, TIAM1, TJP1, TJP2, TLN1, TNFRSF10A, TNFRSF10B,
TNFRSF1A, TNK2, TNPO1, TNRC6B, TNS1, TNS3, TOPORS, TP53, TP53BP2, TP63, TP73, TRA2B, TRADD, TRAF2, TRAF6, TRIM21, TRIM22, TRIM24, TRIM27, TRIM28, TRIM32, TRIM33, TRIM39, TRIM46, TRIM55,
TRIM59, TRIM8, TRIP10, TRPM4, TRRAP, TSC2, TTN, TUT1, TXNIP, UBASH3A, UBASH3B, UBB, UBD, UBL4A, UBQLN4, UHRF2, ULK4, UNC45A, USP34, USP8, USP9X, VASP, VCAM1, WAS, WASL,
XIAP, XPO1, XPO5, YES1, YWHAB, YWHAE, YWHAG, YWHAH, YWHAQ, YWHAZ, ZMYND11, ZNRF1, ZNRF2, ZNRF3
